Viral_Zafrakas07_56genes
Homo sapiens, GeneSigDB

Table III. Up-regulated genes and ESTs in 15 out of 16 comparisons.

Tissue: Viral
Study organism: Human
Platform: affy_U133A
Source paper: PMID 18288381, Table31

Genes (26):
- LMOD1 (leiomodin 1)
- SYTL2 (synaptotagmin like 2)
- FLRT3 (fibronectin leucine rich transmembrane protein 3)
- IGHG3 (immunoglobulin heavy constant gamma 3 (G3m marker))
- HSD11B1 (hydroxysteroid 11-beta dehydrogenase 1)
- CNN1 (calponin 1)
- THBS1 (thrombospondin 1)
- PLPP3 (phospholipid phosphatase 3)
- IGLJ3 (immunoglobulin lambda joining 3)
- FABP4 (fatty acid binding protein 4)
- ACTA2 (actin alpha 2, smooth muscle)
- LPP (LIM domain containing preferred translocation partner in lipoma)
- CALD1 (caldesmon 1)
- MYLK (myosin light chain kinase)
- NTRK2 (neurotrophic receptor tyrosine kinase 2)
- A2M (alpha-2-macroglobulin)
- PALM2AKAP2 (PALM2 and AKAP2 fusion)
- TIMP3 (TIMP metallopeptidase inhibitor 3)
- PLA2G2A (phospholipase A2 group IIA)
- MYH11 (myosin heavy chain 11)
- GPX3 (glutathione peroxidase 3)
- TPM2 (tropomyosin 2)
- CEBPD (CCAAT enhancer binding protein delta)
- IGKC (immunoglobulin kappa constant)
- BGN (biglycan)
- CDC42EP3 (CDC42 effector protein 3)
